Organism: Homo sapiens
Source: Harmonizome dataset GeneRIF Biological Term Annotations
Set type: biological term
Association: gene-biological term associations from literature-supported statements describing functions of genes
Measurement: association by literature curation

Genes (191):
NOS2, CDC20, ADRB3, ADIPOQ, STK25, SGK1, B2M, LAP3, AKT1, ITGB1, SAMHD1, NR1I2, RAC2, AHSG, NR5A2, IL10, IGF1, MAP3K8, STAT6, TPM1, THPO, CD34, DNM3, MYBPC3, BECN1,
DRD4, TIGAR, ITGB3, COMT, LILRA2, EIF2AK2, KDR, VASP, CHRNB2, INS, NOS3, IL6, VKORC1, EPAS1, ABCC3, STAT1, FXN, PTH, SP1, AGT, CDH2, OGDH, TNNI3, NR1I3, MAPK3,
CASP8, NR3C2, CYTH1, ATG14, GUCA1A, TFF1, KCND2, CACNA1A, NFKB1, SLC6A8, ARRB1, MYH7, PLN, ACE, ATP4B, NR5A1, GLI1, APOE, GCSAM, CD28, TNF, MMP1, MAPK1, PON1, IFNG,
TNFSF10, CCL20, CHRNA4, H1-5, CSNK2A1, MAOB, KCNH2, ATP2A2, NOS1, NPY, SCN5A, MMP26, CEBPB, PTGER1, SELP, TP53, XYLT1, RET, PARP1, THBS1, RAC1, MCL1, PKD1, COX4I2, ACTB,
IL15, ACO1, HNF4A, GHRL, TNNT2, SLC7A1, CHRNB4, ATP2A1, ABL1, CAMP, ZC3HAV1, RPS6KA4, NPPB, NTRK3, PTGS2, IRS2, SLC29A1, HIF1A, CXCL8, HCFC1, CCNB1, EFNA1, CREB1, RUNX3, DDB1,
ELF3, TLR2, CGA, BID, PIK3CA, SOD3, PROM1, SLC29A2, ELN, APOA1, F2, CREB3, PRODH, LEP, CDK5, CASP3, CFL1, RPS6KA5, MAVS, MIF, CYP11B2, NPR2, IFIH1, CYP2C9, NOD2,
SEPTIN7, TLR3, RIGI, KIF4A, SHMT1, PLA2G4A, F10, ITGA4, GP6, PTK2, FAS, TNFRSF11A, ABCB1, FOXP3, TNNC1, GLRA1, ACSS2, IRF3, DNM1, ATF1, SLC29A4, SLC1A6, PRKCA, SLC28A3, CFTR,
AXIN2, CISD1, PTGER4, ITGA3, VEGFA, SELENOW, TICAM1, DDT, SGK3, FBN2, RYR1, HIF1AN, CD44, TIMP4, PLAUR, FLT1

Set: maximal
